Organism: Homo sapiens
Source: Enrichr library ARCHS4 TFs Coexp
Set type: genes whose expression correlates most with the named gene across public RNA-seq samples
Resource: http://amp.pharm.mssm.edu/archs4

Genes (299):
ZMYM5, ZDHHC13, CEP76, RNLS, FCHO2, EMSY, GNAI3, VMA21, LZTFL1, PMS1, HMGN2P18, DPP10, RAB14, OCLN, DPRXP1, PRKRA, ATL2, PIGU, USP47, STAG1, ZNF214, IFT88, RPL18P10, SSBP2, DAAM1,
ULK4P1, RP11-449H3.2, DMAC1P1, TYW3, SP4, ZNF286A, PLCE1, SCHIP1, FRG1JP, NEDD1, RP11-532L16.1, TMEM128, TMEM41B, FYTTD1, PLCXD3, B3GALNT1, MBD4, RP11-333E13.4, SGF29, DPYSL2, ZNF98, RP11-543B16.1, FBXW12, TMED7, H3-3B,
MPHOSPH9, AKAP7, FNBP1L, TPCN2, WDR89, SCIN, TBC1D15, SLC16A14, UBE2D3, ZMAT1, ZZZ3, RP1-261D10.1, TMEM121, ABHD17AP3, C18orf32, STMP1, ZNF84, PALS1, GNG4, ZNF160, GPR150, ZNF682, AASDHPPT, RPL23AP82, PPP2R3A,
UBE2Q2P2, ZNF10, HMGN2P31, ZNF714, RP11-55J15.2, THAP12P9, CGREF1, ZNF568, ZNF730, MIB1, RPS4XP9, RFTN2, PLS1, KCNB2, REEP3, ULK4P2, TEDC2, FAM30B, PCDHA9, RP11-265B8.5, SCG3, COX11, PAAF1, ZNF725P, NDUFAF4P3,
KLHL9, RP1-181J22.1, FAM76A, GIN1, KRR1P1, ASS1P1, PARP11, ABCA5, RP11-182N22.7, NRIP1, ANKMY2, CD164, FZD3, GTF2IRD2, RPS3A, RP11-98J23.2, FSTL5, CTNNA1P1, ZNF471, CCDC87, OTUD6A, DBF4P1, SMARCE1, AP000641.1, TVP23B,
GCSAML, RIMKLB, EFNA5, TPST1, KIAA0232, CNTN5, MRLN, ZNF844, RP11-1217F2.1, VIRMA, CABP4, UBA3, SORBS2, SLC22A16, SLIRP-OT1, RPS2P28, ZNF43, CTH, C2orf69, LNPK, GS1-124K5.2, DOK5, CDKN2AIP, NOC3L, HPS6,
SRSF6, NHS, DUSP16, POGLUT1, CNOT7P1, SYPL1, RPL12P20, LMBRD1, DTD1, CHST9, KLHL12, ZNF849P, LRMDA, LRIF1, RP1-144F13.4, GPRASP3, RFX7, TANK, DLK1, AL022397.1, OR51K1P, CEP20, CEP68, ZNF790, WSB1,
TBCK, B3GNT5, ZNF814, NUCB2, AC008565.1, SMIM8, R3HDML, TMEM169, ZNF91, CELA1, TMEM196, PCDH11X, DENND1B, CCDC90B, MAGEE1, CALM2, BCL2L2, SOX11, EXOC6, ANKRD12, HMBOX1, RPL5P15, MAP3K13, TCF4, GSTA4,
CMAS, FEZ1, RSPRY1, MED20, FANCL, RP11-298I3.5, NPM1P34, PAPOLA, RP11-570L14.1, ZNF197, SLC7A14, HNRNPA1P20, PTMAP4, RP11-325E5.4, RP11-481K16.2, IPO5P1, BLZF1, CERKL, RP11-345K20.2, ZCCHC9, CEP15, LINC02210, ATF1P1, ZC3H11B, HCRT,
ZNF248, PCDHB3, UBA52P7, CCL15, CTD-2192J16.17, ETFDH, PPAT, PCDHB2, SUV39H1, RP11-468O2.1, FOXJ2, NUDT18, OR2T32P, MARCHF6, TUT4, ZNF260, ZBTB25, DCLRE1C, PKD1L2, KCNK17, RP11-159F24.2, ATP8A1, FAM90A2P, PRPSAP2, VPS41,
ZNF432, DBF4, ST8SIA2, ACAP2, TLCD4-RWDD3, ZNF548, TAF1L, ZNF404, RO60, ASF1A, HMGN2P21, RP11-710M11.1, RFX3, PPP1R36, SANBR, SKP1P1, GLUD2, SLC22A25, PAIP2, CXXC4, CNOT7, ZNF583, PTP4A1, CDH2, RRAGB,
AP000275.65, ABI2, NAP1L1P3, AL365202.1, ZNF675, RP11-1259L22.2, CILK1, USP11, ZNF492, NACAP7, EZH1, SRP9, RP11-611O2.3, GPC6, COG6, AC068657.2, RIF1, CALHM1, MCTP2, ZNF280D, FAM171B, ZNF626, KDM5A, GYG2P1

Gene list: ZNF709 human tf ARCHS4 coexpression
